Organism: Caenorhabditis elegans
Source: Gene Ontology annotations
Aspect: biological process
Evidence codes: IBA biological aspect of ancestor

Genes annotated directly (2):
- cdc-48.1 (Transitional endoplasmic reticulum ATPase homolog 1): involved in, IBA
- cdc-48.2 (Transitional endoplasmic reticulum ATPase homolog 2): involved in, IBA

GO term: mitotic spindle disassembly
The controlled breakdown of the spindle during a mitotic cell cycle.
Identifier: GO:0051228
Synonyms: mitotic spindle breakdown; mitotic spindle catabolism; mitotic spindle degradation; spindle breakdown during mitosis; spindle degradation during mitosis; spindle disassembly during mitosis
Parent terms: is a mitotic spindle organization; is a spindle disassembly
